# macule

Organism: Homo sapiens
Source: Harmonizome dataset HPO Gene-Disease Associations
Set type: phenotype
Association: gene-phenotype associations by mapping disease genes to disease phenotypes
Measurement: association by data aggregation

A flat, distinct, discolored area of skin less than 1 cm wide that does not involve any change in the thickness or texture of the skin. (Human Phenotype Ontology, HP_0012733)

Genes (66):
TINF2, HLA-B, MMP2, WRAP53, AKT1, SKI, ABCB6, BRAF, USB1, KLLN, GJB3, NCF1, MVK, ATP2A2, TERC, GJB4, STK11, TSC1, MSH6, SDHB, CTC1, TSC2, NOP10, COL3A1, HLA-DQB1,
NCF4, INSR, NCF2, RTEL1, MITF, KITLG, TNFRSF1A, ELOVL4, MLH1, GJB6, SNAI2, IGHV4-34, PORCN, GABRD, KCNAB2, SMARCAL1, SDHD, ABCC6, DKC1, MSH2, PMS2, GNAQ, TERT, TYR, MEN1,
PTEN, GNAS, ADAR, PIK3CA, SDHC, HLA-DRB1, GJB2, ACP5, NHP2, CYBA, PRDM16, RAF1, KRT5, NOD2, KIT, CYBB

Link: http://compbio.charite.de/hpoweb/showterm?id=HP:0012733
